Organism: Rattus norvegicus
Source: Gene Ontology annotations
Aspect: biological process
Evidence codes: IEA electronic annotation; ISO sequence orthology; ISS sequence or structural similarity

Genes annotated directly (2):
- Pla2g6 (phospholipase A2 group VI): involved in, ISS
- Pla2g7 (phospholipase A2 group VII): involved in, IEA; ISO

Further genes annotated to more specific terms (6):
Chpt1, Lpcat2, Pla2g10, Pla2g4a, Pla2g4c, Pla2g5

GO term: platelet activating factor metabolic process
The chemical reactions and pathways involving platelet activating factor, 1-O-alkyl-2-acetyl-sn-glycerol 3-phosphocholine, where alkyl = hexadecyl or octadecyl. Platelet activating factor is an inflammatory mediator released from a variety of cells in response to various stimuli.
Identifier: GO:0046469
Synonyms: PAF metabolic process; PAF metabolism; platelet activating factor metabolism
Parent terms: is a glycerophospholipid metabolic process; is a ether lipid metabolic process
Child terms with annotated genes: platelet activating factor biosynthetic process (5); platelet activating factor catabolic process (2)
